# protein catabolic process in the vacuole

Organism: Xenopus tropicalis
Source: Gene Ontology annotations
Aspect: biological process
Evidence codes: IBA biological aspect of ancestor

The chemical reactions and pathways resulting in the breakdown of a protein in the vacuole, usually by the action of vacuolar proteases.

Genes annotated directly (1):
- gid4 (GID complex subunit 4 homolog): involved in, IBA

Further genes annotated to more specific terms (1):
- rspo2 (R-spondin 2)

Identifier: GO:0007039
Parent terms: is a protein catabolic process
Child terms with annotated genes: lysosomal protein catabolic process (1)
